Organism: Macaca mulatta
Source: Gene Ontology annotations
Aspect: molecular function
Evidence codes: IEA electronic annotation

Genes annotated directly (1):
- SRD5A3 (steroid 5 alpha-reductase 3): enables, IEA

GO term: polyprenol reductase activity
Catalysis of the reaction: NADP + a ditrans,polycis-dolichol = NADPH + H+ + a di-trans, poly-cis-polyprenol.
Identifier: GO:0102389
Parent terms: is a oxidoreductase activity, acting on the CH-CH group of donors, NAD or NADP as acceptor
